CTD family phosphatases
Homo sapiens, HGNC gene groups

References: PMID:22607316.

Identifier: HGNC group 1041
Parent terms: subgroup of Serine/threonine phosphatases; subgroup of HAD Asp-based protein phosphatases

Members (8):
CTDSP2, TIMM50, CTDNEP1, CTDSPL, CTDP1, CTDSPL2, CTDSP1, UBLCP1
